MP:0000940 abnormal motor neuron innervation pattern
Mus musculus, Enrichr library MGI Mammalian Phenotype 2017

Set type: genes associated with a phenotype

Genes (25):
- Gan (giant axonal neuropathy)
- Slc5a7 (solute carrier family 5 (choline transporter), member 7)
- Isl2 (insulin related protein 2 (islet 2))
- Sema3e (sema domain, immunoglobulin domain (Ig), short basic domain, secreted, (semaphorin) 3E)
- Epha4 (Eph receptor A4)
- Ret (ret proto-oncogene)
- Als2 (alsin Rho guanine nucleotide exchange factor)
- Nkx2-9 (NK2 homeobox 9)
- Erbb2 (erb-b2 receptor tyrosine kinase 2)
- Erbb4 (erb-b2 receptor tyrosine kinase 4)
- Dync1h1 (dynein cytoplasmic 1 heavy chain 1)
- Efnb3 (ephrin B3)
- Sod1 (superoxide dismutase 1, soluble)
- Met (met proto-oncogene, receptor tyrosine kinase)
- Slc18a3 (solute carrier family 18 (vesicular monoamine), member 3)
- Gfra1 (glial cell line derived neurotrophic factor family receptor alpha 1)
- Mapt (microtubule-associated protein tau)
- Chat (choline O-acetyltransferase)
- Chn1 (chimerin 1)
- Musk (muscle, skeletal, receptor tyrosine kinase)
- Alcam (activated leukocyte cell adhesion molecule)
- Etv4 (ets variant 4)
- Gdnf (glial cell line derived neurotrophic factor)
- Top2b (topoisomerase (DNA) II beta)
- Fbxo45 (F-box protein 45)
